# tubular endosome

Organism: Homo sapiens
Source: Harmonizome dataset COMPARTMENTS Text-mining Protein Localization Evidence Scores
Set type: cellular component
Association: protein-cellular component associations from automated text-mining of biomedical literature
Measurement: association by text-mining

A network of fine tubules in the vicinity of the Golgi complex and around the centriole. (Gene Ontology, GO_0097422)

Genes (50):
ARF6, RAB35, MON2, BLOC1S1, TBC1D10A, BLOC1S3, EHD1, BLOC1S5, TF, PI4K2A, RAB8A, RAB11FIP1, SNX1, ACAP1, WTIP, SNX3, RAB21, LMBRD1, CD164, MAP4K2, CPD, DRD3, IGF2R, FOLR2, ARAF,
SNAPIN, FOLR1, BLOC1S6, ENPP2, SERPIND1, CDC16, HAND1, EEA1, ANXA7, CD63, VAMP8, AMPH, MC1R, PIGR, TFRC, SAA1, PGRMC1, ITGA2, CIITA, VAMP3, MGAT5, LCT, F2, MAG, NPHS1
